Organism: Caenorhabditis elegans
Source: Gene Ontology annotations
Aspect: biological process
Evidence codes: IBA biological aspect of ancestor

Genes annotated directly (3):
- bcmo-1 (Beta,beta-carotene 9',10'-oxygenase): involved in, IBA
- bcmo-2 (Beta,beta-carotene 9',10'-oxygenase): involved in, IBA
- F49E10.2 (Carotenoid oxygenase): involved in, IBA

GO term: carotene catabolic process
The chemical reactions and pathways resulting in the breakdown of carotenes, hydrocarbon carotenoids.
Identifier: GO:0016121
Synonyms: carotene breakdown; carotene catabolism; carotene degradation
Parent terms: is a carotene metabolic process; is a terpene catabolic process
